# decreased T helper 1 cell number

Organism: Mus musculus
Source: Mouse Genome Informatics, Mammalian Phenotype annotations of single-gene genotypes

reduced number of the subset of the type of T-helper cell whose cytokine production favors cellular immune responses and delayed type hypersensitivity

Genes whose perturbation gives this phenotype (5):
- Nkg7 (natural killer cell group 7 sequence): Nkg7<tm1.1(KOMP)Vlcg>/Nkg7<tm1.1(KOMP)Vlcg> PMID:32839608
- Zranb1 (zinc finger, RAN-binding domain containing 1): Zranb1<tm1d(EUCOMM)Hmgu>/Zranb1<tm1d(EUCOMM)Hmgu> PMID:26808229
- Cd274 (CD274 antigen): Cd274<tm1Lpc>/Cd274<tm1Lpc> PMID:20639491
- Slc1a5 (solute carrier family 1 (neutral amino acid transporter), member 5): Slc1a5<tm1Tac>/Slc1a5<tm1Tac> PMID:24792914
- Tbx21 (T-box 21): Tbx21<tm1Glm>/Tbx21<tm1Glm> PMID:11786644; Tbx21<tm1Glm>/Tbx21<+> PMID:11786644

Identifier: MP:0008087
Synonyms: decreased helper T cell type 1 cell number; decreased helper T lymphocyte type 1 cell number; decreased helper T-cell type 1 cell number; decreased helper T-lymphocyte type 1 cell number; decreased TH1 cell number; decreased Th1 cell number
Parent terms: is a decreased CD4-positive, alpha-beta T cell number; is a abnormal T-helper 1 cell number; is a decreased T-helper cell number
